GO term: tRNA aminoacylation
Species: Aspergillus nidulans FGSC A4
Database: Gene Ontology annotations
Description: The chemical reactions and pathways by which the various amino acids become bonded to their corresponding tRNAs. The most common route for synthesis of aminoacyl tRNA is by the formation of an ester bond between the 3'-hydroxyl group of the most 3' adenosine of the tRNA and the alpha carboxylic acid group of an amino acid, usually catalyzed by the cognate aminoacyl-tRNA ligase. A given aminoacyl-tRNA ligase aminoacylates all species of an isoaccepting group of tRNA molecules.
Identifier: GO:0043039
Synonyms: aminoacyl-tRNA biosynthesis; aminoacyl-tRNA biosynthetic process; tRNA charging
Parent terms: is a tRNA metabolic process; is a amino acid activation
Child terms with annotated genes: tRNA aminoacylation for protein translation (33)
Aspect: biological process
Evidence codes: IEA electronic annotation

Genes annotated directly: involved in, IEA (8):
- ANIA_03824 (phenylalanine--tRNA ligase subunit alpha)
- ANIA_06253 (phenylalanine--tRNA ligase)
- ANIA_07361 (glutamate--tRNA ligase MSE1)
- ANIA_11110 (putative alanine--tRNA ligase)
- ala1
- ANIA_09157 (glutamine--tRNA ligase)
- ANIA_08224 (glutamate--tRNA ligase GUS1)
- ANIA_05662 (threonine--tRNA ligase THS1)

Further genes annotated to more specific terms (27):
ANIA_00046, ANIA_00057, ANIA_00428, ANIA_00705, ANIA_00936, ANIA_01380, ANIA_01710, ANIA_01913, ANIA_02150, ANIA_03073, ANIA_03702, ANIA_03865, ANIA_04086, ANIA_06368, ANIA_06488, ANIA_06526, ANIA_07479, ANIA_08800, ANIA_08867, ANIA_10195, ANIA_10353, ANIA_10393, ANIA_10474, ANIA_10475, ANIA_11125,
dps1, erdS
